# Eczema

Organism: Homo sapiens
Source: miEAA, miRWalk Diseases mature

microRNAs (1):
- hsa-miR-203a-3p
